Organism: Mus musculus
Source: Enrichr library Allen Brain Atlas
Set type: genes expressed above or below the brain average in a brain structure
Resource: http://www.brain-map.org/

Up-regulated or higher (301):
Chst10, Dlgap5, C20ORF173, Gpr101, Avpi1, Atp6ap1, Ube2e3, Dpysl5, Gnai2, Esr2, Krt8, Glipr2, Sema6a, Med12l, Flnb, Cpne7, Rgs16, Igfbp5, Ints8, Calb2, Ddx39a, Stmn1, Spcs2, Rdh14, Frmpd2,
Srp72, Nrxn1, Ramp3, Fibp, Mrps28, Slc13a2, Gabrg3, Slc33a2, Il4ra, Dync1li1, Atad5, Rbbp6, Fcgr2b, Terf2, Ptpn3, Lrtm2, Dsg4, Amotl1, Lef1, Socs6, Tox, C1ORF95, Amigo3, Ctxn2, Xirp1,
Prmt2, Cit, Tnnt1, Ptp4a3, Adra2b, Pde6h, Calb1, Cdh2, Itih3, Plxdc2, C17ORF80, Rims3, Rab3c, Tekt5, Usp22, Alk, Ppp2r5d, Gss, Gjd4, Rreb1, Snx29, Necab1, Oprd1, Fhl1, Tlr9,
Shisa9, Snupn, Gpc1, Axin2, Il18rap, Fmo2, Cnn2, Grid2ip, Wdr6, Cacnb2, Ybey, Cntnap3, Spef2, Ddhd1, Nxph1, Prelid1, Otp, Zbtb10, Rgma, Ecel1, Lrfn5, Camk2d, Clmn, Nkd1, Smad5,
Rora, Cep152, Coro2a, Ntng1, Eef1d, Zdhhc22, Oxr1, Agrn, Rpl10, Ccdc78, Maob, Tmem47, Zfp423, Lrrc36, Rfwd3, Pam, Pcbp4, Mgat5b, Rbfox1, Creg1, Sh3bgrl, Calcr, Spag16, Galnt5, Atg4a,
C1ORF54, Grm1, Cyld, Evl, Tcf7l2, Pappa2, Ccdc136, Marco, Gabbr2, Adamts12, Ctnnb1, Timp3, Slc5a9, Gnl3l, Ttll8, Efcab9, Ucn3, Pdgfra, Retreg1, Prkcd, Rai14, Ddah1, Qpctl, Ngb, C9ORF142,
Nsfl1c, Abhd8, Gbx2, Gpx3, Dpys, Atl1, Fah, Vav1, Siglecl1, Tecta, Scn2a, Pmvk, Rac2, Kcnc2, Th, Rcn1, Prkch, Samd5, Rest, Tm4sf20, Gap43, Inpp5a, Spon1, Zfp804a, Trps1,
Slc29a1, Clec4g, Plcb4, Mmp20, Rorb, Plekhg1, C14ORF39, Lbx1, Spock3, Apoa5, Zic1, Sema4g, Pgrmc1, Tspan33, Gabrg1, Col15a1, Gjc1, Cacng4, Lamp3, Rsbn1l, Shc1, Pigv, Hemgn, Atp10a, Tox3,
Id4, Pspn, Cntn3, Mlst8, Sh3d19, Agfg1, CYP2J2, L1cam, Pglyrp3, Cd3d, Slc37a1, Slitrk6, Ilk, AW554918, Ptpn4, Pmch, Hoxb8, Zmym3, Osbpl1a, Pdp1, Lrrtm2, Zcchc12, Tmem8b, Gpr153, Sfr1,
Clec1b, Cdh24, Deptor, Tdrd7, Epm2aip1, Stard6, Shisal1, Ccdc180, Arhgap6, Afp, Fads2, Tm9sf1, Tmem41a, Prkg2, St3gal4, Fem1c, Cep295nl, Slc23a2, Arvcf, Snx33, Slc24a3, Opn1sw, Oprm1, C20ORF194, Polk,
Avp, Slc17a8, Wsb1, Itm2b, Atp11b, Hrh3, Sh3kbp1, Ankrd34c, Slc6a11, Cr2, Oxt, Adgra1, Dkk2, Cacna2d3, Fbxo10, Magel2, Ly96, Laptm5, Cwh43, Mapk15, Gtf2ird1, Sox2, Chrnb2, Npbwr1, Cldn5,
Kcnip4, Mef2a, Mark4, Tpd52l1, ZNF23, Cacna1g, Tpo, Epha1, Snx6, Ap2m1, Gja1, Zfp689, Vangl1, Tln2, Dcaf7, Snx31, Adgrl3, Ctdp1, Slc25a13, Inpp4b, Ece2, Slc13a5, Lrrc15, Gpr4, Prpf4,
Cbln4

Down-regulated or lower (300):
Acsm4, Adad1, Adamtsl5, Alg1, Alkbh5, Angptl1, Ankle1, Ankrd12, Ankrd29, Apoa4, Apobec2, Arhgap15, Arid4b, Arl6ip6, Asgr1, Atp10b, B3gat2, B3gnt4, Barx1, Bcl7b, Bcl9l, C11ORF86, C17ORF97, C1qbp, C2ORF69,
C2ORF76, C3ORF20, C8ORF58, C8ORF59, C9ORF3, C9ORF50, Caln1, Calr3, Carns1, Cbr3, Ccdc14, Ccdc182, Cd22, Cd226, Cd40lg, Cdc45, Cdx4, Cela2a, Cenatac, Cfap184, Cfap70, Chdh, Ciapin1, Clcnka, Clec12b,
Clec16a, Cln8, Crb2, Crygd, Csrnp1, Csrp3, Cyp27b1, CYP2C8, Def6, Dennd3, Dhdh, Dhps, Diaph1, Dio3, Dlgap2, Dnd1, Dolk, Dpagt1, Dpm2, Dqx1, Duoxa2, Dydc1, Erich6b, Fanca, Fbxo27,
Fhip1a, Fitm2, Foxred2, Fut1, Garin5b, Gcnt3, Gfra4, Gins3, Glrx3, Gna13, Gnpda1, Gorab, Gp9, Gpam, Gphb5, Gpr174, Gpr18, Grxcr2, Gstm5, Hapln1, Harbi1, Haus3, Herpud2, Hlcs, Hltf,
Hmgcl, Hmgcll1, Hnf1b, Hnrnph2, Hspb1, Hyal2, Igfn1, Ikzf5, Il11ra1, Il12b, Il33, Immp2l, Insc, Insm2, Ipp, Irf9, Itih1, Itk, Bri3, Jakmip2, Kank4, Katnip, Kcnc3, Kcnn1, KIAA0586,
KIAA1522, Kif9, Klb, Kpna7, Ldhc, Lefty1, Lifr, Lrrn4, Lrit1, Lrrc39, Lyl1, Mafg, Magea10, Mamdc2, Manea, Mblac2, Mcm5, Mcts1, Mfsd8, Mlx, Mlxip, Mmp8, Mre11a, Mro, Mrpl18,
Mrpl24, Mrps6, Mtpap, Mybl2, Myoc, Mypop, Mzt1, Naaladl1, Napsa, Ndufa3, Neil3, Nek3, Nfkbid, Nmrk2, Npas3, Nr6a1, Ntng2, Oaz2, Olfm4, Omd, Or10p1, Or1m1, Ostf1, P2ry1, P4ha3,
Pcbd2, Pdpn, Pf4, Pgap3, Pggt1b, Phlda2, Pigc, Pigo, Pla2g4b, Plaat3, Plscr5, Pnpt1, Poldip2, Pou1f1, Ppie, Pram1, Prelid3a, Prickle3, Prrg2, Psd4, Psenen, Pskh1, Psmd10, Psmd9, Psmg2,
Ptafr, Pxn, Rab2b, Rab39a, Rab4b, Ranbp3, Ranbp6, Rara, Rasl11b, Rbpj, REN, Rin3, Rnf157, Rnf19a, Rnf19b, Rpf1, S100a14, Satl1, Scfd2, Sclt1, Scube3, Selenok, Septin6, Sertad3, Sigmar1,
Skic3, Slc16a1, SLC22A25, Slc22a5, Slc25a21, Slc37a4, Slc4a7, Slc7a14, Slc7a2, Slfnl1, Sntn, Snx17, Spata19, Spata21, Spata3, Spopl, Stab2, Steap3, Stx6, Supt7l, Taf7l, Tas1r2, Tas2r142-ps5, Tbc1d12, Tbc1d22a,
Tbp, Tbx19, Tc2n, Tcaf2, Tfap2a, Tfdp2, Tgif2, Thap12, Thop1, Tirap, Tlr6, Tlx3, Tmem101, Tmem135, Tmem140, Tmem218, Tmem37, Tmem60, Tnk2, Tnni3k, Tomm40, Trmt2b, Tsc22d2, Ttc16, Ttc22,
Ttc23, Ttc24, Tubal3, Tut4, Ubac1, Ube3b, Ubxn8, Ugt2a3, Uqcrq, Vnn1, Vsig4, Washc4, Wdr70, Wdr73, Wfdc9, Ypel5, Zbtb11, Zbtb48, Zc3hav1l, Zfand1, Zfp672, Zfp710, Zik1, ZNF174, Zng1

Set: Nucleus of reunions
